Organism: Drosophila melanogaster
Source: FlyEnrichr library GO Molecular Function 2018
Set type: genes annotated to a Gene Ontology molecular function

Genes (25):
- AcCoAS (Acetyl Coenzyme A synthase)
- Acsf2 (Acyl-CoA synthetase family member 2)
- Acsf3 (Acyl-CoA synthetase family member 3)
- Acsl (Acyl-CoA synthetase long-chain)
- Acsx1L (Acyl-CoA synthetase X1 L)
- Acsx1R (Acyl-CoA synthetase X1 R)
- Acsx2 (Acyl-CoA synthetase X2)
- Acsx3 (Acyl-CoA synthetase X3)
- Acsx4 (Acyl-CoA synthetase X4)
- bgm (bubblegum)
- CG17999 (uncharacterized protein)
- CG3961 (uncharacterized protein)
- CG4563 (uncharacterized protein)
- CG4830 (uncharacterized protein)
- CG5568 (uncharacterized protein)
- CG6178 (uncharacterized protein)
- CG6432 (uncharacterized protein)
- CG8834 (uncharacterized protein)
- CG9993 (uncharacterized protein)
- e (ebony)
- Fatp1 (Fatty acid transport protein 1)
- Fatp2 (Fatty acid transport protein 2)
- Fatp3 (Fatty acid transport protein 3)
- hll (heimdall)
- pdgy (pudgy)

Gene list: fatty acid ligase activity (GO:0015645)
